Gene list: BMH1
Species: Saccharomyces cerevisiae
Database: YeastEnrichr library PPI Hubs BioGRID 2018
Set type: interaction partners of the named gene

Genes (143):
ACM1 ADA2 ADE16 ADR1 AIM21 AIM4 AKL1 ALY1 ALY2 ASK10 ATG11 BAD BAK1 BCK2 BFA1 BFR1 BIM1 BMH1 BMH2 BNR1 BOI2 BRE5 BUD3 CDC14 CDC25
CDH1 CMK1 CMR1 CNA1 COQ3 CSE4 CSR2 CYK3 DBNL DBP3 DHH1 DIABLO DSN1 ECM21 ESA1 EXO1 FAS1 FAS2 FIN1 FPK1 FRQ1 GCN5 GDE1 GIS2 GLC7
GSY2 GTS1 HAA1 HAP1 HEM15 HHT1 HHT2 HRD1 HRR25 HSP104 HSP82 IGD1 KCS1 KIN2 KKQ8 LCB2 LSM12 LTE1 MAM1 MCM7 MIG1 MKS1 MLP2 MMS22 MSN2
MYO2 NAB2 NAB3 NET1 NNK1 NOP56 NTH1 ORC1 PIK1 PMD1 PRE1 PRP8 PUF3 PXA2 RCN2 REG1 RGC1 RIPK1 RIPK3 RPD3 RPL3 RPL4A RPN1 RPN10 RPN11
RPT5 RSP5 RTG2 RVB1 RVB2 SAM50 SCP160 SEG1 SFL1 SFP1 SIK2 SKP1 SNF1 SNF4 SOK1 SPO12 SPS1 SPT10 SPT21 SSA2 SSB1 SSB2 STAT3 STE20 STU1
SVL3 TAF5 TEF1 TEF4 TGL1 TIF1 TIF4631 TMA108 TMA46 TOM1 UBC UBP3 ULP1 URN1 VID30 YAK1 YCF1 YLR177W
